Joubert syndrome 22
Xenopus tropicalis, Alliance of Genome Resources disease annotations

A Joubert syndrome that has material basis in homozygous mutation in the PDE6D gene on chromosome 2q37.

Identifier: DOID:0110991
Synonyms: JBTS22; PDE6D-RELATED CONDITION
Parent terms: is a Joubert syndrome
Evidence codes: IEA electronic annotation

Associated genes (1):
- pde6d (phosphodiesterase 6D): implicated via orthology, IEA based on PDE6D (Hsa)
